intracellular copper ion homeostasis
Candida parapsilosis CDC317, Gene Ontology annotations

A homeostatic process involved in the maintenance of a steady state level of copper ions within a cell.

Identifier: GO:0006878
Synonyms: cellular copper ion homeostasis
Parent terms: is a intracellular monoatomic cation homeostasis; is a copper ion homeostasis
Aspect: biological process
Evidence codes: IEA electronic annotation

Genes annotated directly (3):
- AMO1 (Amo1p): acts upstream of or within, IEA
- CCS1 (copper chaperone): acts upstream of or within, IEA
- SCO1 (Cu-binding protein): acts upstream of or within, IEA
